# Supranuclear Palsy, Progressive

Organism: Homo sapiens
Source: Harmonizome dataset dbGAP Gene-Trait Associations
Set type: trait
Association: gene-trait associations curated from genetic association studies
Measurement: genetic association by data aggregation from genome-wide association and other genetic association studies

Genes (7):
- MAPT (microtubule associated protein tau)
- MOBP (myelin associated oligodendrocyte basic protein)
- IRF4 (interferon regulatory factor 4)
- EIF2AK3 (eukaryotic translation initiation factor 2 alpha kinase 3)
- STX6 (syntaxin 6)
- CD8B (CD8 subunit beta)
- SLCO1A2 (solute carrier organic anion transporter family member 1A2)
